Relations of Homo sapiens CAPZA2 in curated interaction databases, through Pathway Commons

CAPZA2 interacts with AAR2 (BioGRID) [PMID 28515276]; AASDHPPT (BioGRID) [PMID 22863883]; ABLIM1 (IntAct/BioGRID) [PMID 26496610]; ABRA (BioGRID) [PMID 33961781]; ACP3 (BioGRID) [PMID 33961781]; ACTA1 (BioGRID) [PMID 26496610]; ACTB (IntAct/BioGRID/HPRD) [PMID 16212417, 26496610, 35271311]; ACTC1 (IntAct/BioGRID) [PMID 26496610, 30890647]; ACTG1 (IntAct/BioGRID) [PMID 26496610, 35271311]; ACTN1 (IntAct/BioGRID) [PMID 26496610]; ACTN4 (IntAct/BioGRID/HPRD) [PMID 16212417, 26496610, 35271311]; ACTR10 (IntAct/BioGRID) [PMID 26186194, 28514442, 33961781]; ACTR1A (IntAct/BioGRID) [PMID 20360068, 26186194, 26496610, 28514442, 33961781]; ACTR1B (IntAct/BioGRID) [PMID 26186194, 28514442, 33961781]; ACTR2 (IntAct/BioGRID) [PMID 26344197, 26496610]; ACTR3 (IntAct/BioGRID) [PMID 26496610]; ADD1 (IntAct/BioGRID) [PMID 26496610]; ADD3 (IntAct/BioGRID) [PMID 26496610]; AFAP1 (IntAct/BioGRID) [PMID 26496610]; AFDN (IntAct/BioGRID) [PMID 26496610]; AHCY (IntAct) [PMID 28877994]; AHNAK (IntAct/BioGRID) [PMID 26496610]; ALB (HPRD) [PMID 16212417]; ALDH3A2 (IntAct/BioGRID) [PMID 26496610]; AMOTL1 (IntAct/BioGRID) [PMID 26496610].
CAPZA2 interacts with ANKRD27 (IntAct) [PMID 20923837]; ANLN (IntAct/BioGRID) [PMID 26496610, 31586073]; AP2A1 (IntAct/BioGRID) [PMID 26496610]; AP2M1 (IntAct/BioGRID) [PMID 26496610]; APC (IntAct) [PMID 16212417]; APC2 (HPRD) [PMID 16212417]; AR (BioGRID) [PMID 32814769]; ARAP1 (IntAct/BioGRID) [PMID 26186194, 28514442, 33961781]; ARHGAP11A (IntAct/BioGRID) [PMID 26496610, 35271311]; ARHGAP21 (IntAct/BioGRID) [PMID 26496610]; ARHGAP42 (IntAct/BioGRID) [PMID 26496610]; ARHGEF17 (IntAct/BioGRID) [PMID 26496610]; ARPC1B (IntAct/BioGRID) [PMID 26496610]; ARPC2 (IntAct/BioGRID) [PMID 26344197, 26496610]; ARPC3 (IntAct/BioGRID) [PMID 26344197, 26496610]; ARPC4 (IntAct/BioGRID) [PMID 26496610]; ARPC5 (IntAct/BioGRID) [PMID 26496610]; ARPC5L (IntAct/BioGRID) [PMID 26496610]; ARRB2 (IntAct/BioGRID) [PMID 17620599]; ASXL1 (BioGRID) [PMID 36180891]; ASXL2 (BioGRID) [PMID 36180891]; ASXL3 (BioGRID) [PMID 36180891]; ATF3 (IntAct/BioGRID) [PMID 30833792]; ATG16L1 (BioGRID) [PMID 37689310]; ATG9B (BioGRID) [PMID 33961781].
CAPZA2 interacts with BAP1 (BioGRID) [PMID 35446349]; BICC1 (IntAct/BioGRID) [PMID 26496610]; BIRC3 (BioGRID) [PMID 30948266]; BLNK (BioGRID) [PMID 21822214]; BMI1 (IntAct) [PMID 34316702]; BMP2K (IntAct/BioGRID) [PMID 26496610]; BST2 (IntAct/BioGRID) [PMID 26496610]; BTF3 (BioGRID) [PMID 33644029]; CALD1 (BioGRID) [PMID 35271311]; CALHM4 (BioGRID) [PMID 33961781]; CALM1 (BioGRID) [PMID 35271311]; CALM2 (BioGRID) [PMID 35271311]; CALM3 (BioGRID) [PMID 35271311]; CALML3 (BioGRID) [PMID 33961781]; CALML5 (BioGRID) [PMID 33961781]; CAMK2G (IntAct/BioGRID) [PMID 26496610]; CAPZA1 (IntAct/BioGRID/HPRD) [PMID 16212417, 22863883, 26186194, 26496610, 28514442, 33961781]; CAPZA3 (HPRD) [PMID 12029070]; CAPZB (IntAct/BioGRID) [PMID 22863883, 26186194, 26344197, 26496610, 28514442, 33961781 and 2 more]; CARD10 (IntAct/BioGRID) [PMID 26496610]; CARMIL1 (IntAct/BioGRID) [PMID 26186194, 26344197, 26496610, 28514442, 33961781]; CARMIL2 (IntAct/BioGRID) [PMID 26186194, 28514442, 33961781]; CBL (BioGRID) [PMID 36470425]; CCDC8 (BioGRID) [PMID 24711643, 31343991]; CCNF (BioGRID) [PMID 36114006].
CAPZA2 interacts with CCS (IntAct/BioGRID) [PMID 26186194, 28514442, 33961781]; CD2AP (IntAct/BioGRID) [PMID 20697350, 26186194, 26496610, 28514442, 33961781]; CDIPT (IntAct/BioGRID) [PMID 26496610]; CDK5RAP2 (BioGRID) [PMID 29162697]; CDK7 (BioGRID) [PMID 35831314]; CDK9 (BioGRID) [PMID 26209609]; CDKL2 (IntAct/BioGRID) [PMID 32707033]; CEP63 (IntAct) [PMID 35709258]; CFL1 (IntAct/BioGRID) [PMID 26496610]; CFL2 (IntAct/BioGRID) [PMID 26496610]; CFTR (IntAct/BioGRID) [PMID 26618866, 29924966, 36012204]; CGN (IntAct/BioGRID) [PMID 26496610]; CHMP4B (IntAct/BioGRID) [PMID 26496610, 31586073]; CIT (BioGRID) [PMID 31586073]; CLASP1 (BioGRID) [PMID 35271311]; CLEC4D (BioGRID) [PMID 34709727]; CLEC4E (BioGRID) [PMID 34709727]; CLIC1 (IntAct/BioGRID) [PMID 26496610]; CLINT1 (IntAct/BioGRID) [PMID 26496610]; CLIP1 (BioGRID) [PMID 35271311]; CLTA (IntAct/BioGRID) [PMID 26496610]; CLTB (IntAct/BioGRID) [PMID 26496610]; CLTC (IntAct/BioGRID) [PMID 26496610]; CLTCL1 (IntAct/BioGRID) [PMID 26496610]; CNOT1 (IntAct/BioGRID) [PMID 26186194, 26496610, 28514442, 33961781].
CAPZA2 interacts with CNOT10 (IntAct/BioGRID) [PMID 26186194, 28514442, 33961781]; CNOT11 (IntAct/BioGRID) [PMID 26186194, 28514442, 33961781]; CNOT2 (IntAct/BioGRID) [PMID 26186194, 28514442, 33961781]; CNOT3 (IntAct/BioGRID) [PMID 26186194, 28514442, 33961781]; CNOT6 (IntAct/BioGRID) [PMID 26186194, 28514442, 33961781]; CNOT6L (IntAct/BioGRID) [PMID 26186194, 28514442, 33961781]; CNOT7 (IntAct/BioGRID) [PMID 26186194, 28514442, 33961781]; CNOT8 (IntAct/BioGRID) [PMID 26186194, 28514442, 33961781]; CNOT9 (IntAct/BioGRID) [PMID 26186194, 28514442, 33961781]; COBL (IntAct/BioGRID) [PMID 26496610]; CORO1B (IntAct/BioGRID) [PMID 26496610]; CORO1C (IntAct/BioGRID) [PMID 26496610]; CORO2A (IntAct/BioGRID) [PMID 26496610]; COX6C (IntAct/BioGRID) [PMID 26496610]; CPM (IntAct/BioGRID) [PMID 26496610]; CPVL (BioGRID) [PMID 33961781]; CRACD (IntAct/BioGRID) [PMID 26186194, 26496610, 28514442, 33961781]; CRAT (BioGRID) [PMID 33961781]; CRY1 (IntAct) [PMID 23133559]; CRYBG1 (BioGRID) [PMID 33961781]; CSNK1E (BioGRID) [PMID 33961781]; CSPP1 (BioGRID) [PMID 26186194]; CTBP1 (IntAct) [PMID 31041561]; CTNNB1 (BioGRID/HPRD) [PMID 16212417, 27684187]; CTTN (IntAct/BioGRID) [PMID 26496610, 28877994, 35271311].
CAPZA2 interacts with CUL7 (BioGRID) [PMID 24711643]; CYLD (BioGRID) [PMID 31067453]; DAB2 (IntAct/BioGRID) [PMID 26496610]; DAPK1 (IntAct/BioGRID) [PMID 25852190, 32707033]; DAPK3 (IntAct/BioGRID) [PMID 26496610]; DBN1 (IntAct/BioGRID) [PMID 26496610]; DBNL (BioGRID) [PMID 35271311]; DCAF4 (BioGRID) [PMID 30945288]; DCTN1 (IntAct/BioGRID) [PMID 26186194, 26496610, 26638075, 28514442, 33961781]; DCTN2 (IntAct/BioGRID) [PMID 26186194, 26496610, 27173435, 28514442, 33961781, 35271311]; DCTN3 (IntAct/BioGRID) [PMID 26186194, 26496610, 28514442, 33961781]; DCTN4 (IntAct/BioGRID) [PMID 26186194, 26344197, 26496610, 28514442, 33961781]; DCTN5 (IntAct/BioGRID) [PMID 26186194, 26496610, 28514442, 33961781]; DCTN6 (IntAct/BioGRID) [PMID 26186194, 26496610, 28514442, 33961781]; DDA1 (BioGRID) [PMID 37689310]; DDX39B (BioGRID) [PMID 35973989]; DET1 (BioGRID) [PMID 37689310]; DIXDC1 (IntAct/BioGRID) [PMID 26496610]; DLST (IntAct/BioGRID) [PMID 29128334, 35831314]; DOCK7 (IntAct/BioGRID) [PMID 26496610]; DOK2 (IntAct/BioGRID) [PMID 31980649]; DSG4 (BioGRID) [PMID 33961781]; DST (BioGRID) [PMID 26496610]; DUSP14 (BioGRID) [PMID 33961781]; DUSP8 (BioGRID) [PMID 27432908].
CAPZA2 interacts with DYNC1LI1 (BioGRID) [PMID 35271311, 35831314]; DYRK2 (IntAct/BioGRID) [PMID 32707033]; ECT2 (BioGRID) [PMID 31586073]; EFHD1 (BioGRID) [PMID 33961781]; EFTUD2 (BioGRID) [PMID 28515276]; EGLN3 (BioGRID) [PMID 26972000]; EIF4B (BioGRID) [PMID 35831314]; ELAVL1 (BioGRID) [PMID 19322201]; EPS15 (IntAct/BioGRID) [PMID 26496610]; ESR2 (IntAct/BioGRID) [PMID 25604459, 29509190]; EXOC6B (BioGRID) [PMID 35831314]; EZH2 (BioGRID) [PMID 36517590]; FAM161A (IntAct/BioGRID) [PMID 26496610]; FANCD2 (BioGRID) [PMID 31180492]; FARP1 (IntAct/BioGRID) [PMID 26496610]; FBP1 (BioGRID) [PMID 33961781]; FBXO46 (IntAct/BioGRID) [PMID 26496610]; FCHO2 (IntAct/BioGRID) [PMID 26496610]; FDX1 (IntAct/BioGRID) [PMID 26496610]; FGD4 (IntAct/BioGRID) [PMID 26496610]; FHL2 (IntAct/BioGRID) [PMID 26186194, 28514442, 33961781]; FLII (IntAct/BioGRID) [PMID 26496610]; FLNA (IntAct/BioGRID) [PMID 26496610]; FLNB (IntAct/BioGRID) [PMID 26496610]; FLOT1 (IntAct/BioGRID) [PMID 26496610].
CAPZA2 interacts with FRK (IntAct/BioGRID) [PMID 32707033]; FZR1 (BioGRID) [PMID 33306668]; G3BP1 (BioGRID) [PMID 26777405]; GAS2L1 (IntAct/BioGRID) [PMID 26496610]; GAS2L3 (IntAct/BioGRID) [PMID 26496610]; GLI1 (BioGRID) [PMID 26603838]; GNAI2 (IntAct/BioGRID) [PMID 26496610]; GPNMB (BioGRID) [PMID 33961781]; GRN (IntAct) [PMID 26370502]; GSN (IntAct/BioGRID) [PMID 26496610]; GTSE1 (IntAct/BioGRID) [PMID 26496610]; H2AC20 (BioGRID) [PMID 33961781]; H2AX (BioGRID) [PMID 33961781]; HADHA (IntAct/BioGRID) [PMID 26496610]; HDAC6 (BioGRID) [PMID 35676659]; HEPHL1 (BioGRID) [PMID 33961781]; HIP1R (IntAct/BioGRID) [PMID 26496610]; HNF4A (BIND) [PMID 14988562]; HSPA5 (HPRD) [PMID 16212417]; HSPA8 (BioGRID) [PMID 32687490]; HSPB2 (IntAct/BioGRID) [PMID 26465331]; HTATIP2 (BioGRID) [PMID 35831314]; IDH2 (BioGRID) [PMID 33961781]; IFITM3 (BioGRID) [PMID 34709727]; INF2 (IntAct/BioGRID) [PMID 26496610].
CAPZA2 interacts with INS (BioGRID) [PMID 32457219]; INTS3 (IntAct/BioGRID) [PMID 26496610]; IPO7 (IntAct/BioGRID) [PMID 26496610]; IQGAP1 (IntAct/BioGRID) [PMID 26496610]; ITPR1 (IntAct/BioGRID) [PMID 26496610]; ITPR2 (IntAct/BioGRID) [PMID 26496610]; ITPR3 (IntAct/BioGRID) [PMID 26496610]; ITPRID2 (IntAct/BioGRID) [PMID 26496610]; KAT6A (BioGRID) [PMID 36180891]; KCTD10 (IntAct/BioGRID) [PMID 26496610]; KIAA1671 (IntAct/BioGRID) [PMID 26186194, 26496610, 28514442, 33961781]; KIF14 (BioGRID) [PMID 31586073]; KIF20A (BioGRID) [PMID 31586073]; KIF23 (BioGRID) [PMID 31586073]; KRT1 (HPRD) [PMID 16212417]; KRT8 (BioGRID) [PMID 34079125]; KRT9 (HPRD) [PMID 16212417]; KTN1 (BioGRID) [PMID 35831314]; LAMTOR1 (BioGRID) [PMID 34079125]; LIMA1 (IntAct/BioGRID) [PMID 26496610]; LIMCH1 (IntAct/BioGRID) [PMID 26496610]; LIN7C (IntAct/BioGRID) [PMID 26496610]; LMO7 (IntAct/BioGRID) [PMID 26496610]; LPCAT3 (BioGRID) [PMID 33961781]; LRCH3 (IntAct/BioGRID) [PMID 26496610].
CAPZA2 interacts with LRPPRC (IntAct/BioGRID) [PMID 26496610]; LRRC15 (BioGRID) [PMID 33961781]; LRRFIP2 (IntAct/BioGRID) [PMID 26496610]; LRRK2 (BioGRID) [PMID 20876399]; LUZP1 (IntAct/BioGRID) [PMID 26496610]; LYG2 (BioGRID) [PMID 33961781]; LYPLA1 (BioGRID) [PMID 33961781]; MACF1 (IntAct/BioGRID) [PMID 26496610]; MAPRE1 (BioGRID) [PMID 35271311]; MAPT (IntAct) [PMID 26269332, 35063084]; MARK2 (IntAct/BioGRID) [PMID 26496610]; MCM2 (BioGRID) [PMID 25963833]; MCM5 (HPRD) [PMID 16212417]; MEN1 (BioGRID) [PMID 35850772]; MICAL3 (IntAct/BioGRID) [PMID 26496610]; MICALL1 (BioGRID) [PMID 33961781]; MISP (IntAct/BioGRID) [PMID 26496610]; MLH1 (IntAct/BioGRID) [PMID 26496610]; MPRIP (IntAct/BioGRID) [PMID 26496610]; MST1R (IntAct/BioGRID) [PMID 35384245]; MTCL1 (IntAct/BioGRID) [PMID 26186194, 26496610, 28514442, 33961781]; MTFR1 (IntAct/BioGRID) [PMID 26496610]; MTPN (BioGRID) [PMID 33961781]; MYC (BioGRID) [PMID 29467282, 35013218]; MYH10 (IntAct/BioGRID) [PMID 26496610].
CAPZA2 interacts with MYH9 (IntAct/BioGRID) [PMID 26496610]; MYL12A (IntAct/BioGRID) [PMID 26496610]; MYL6B (IntAct/BioGRID) [PMID 26496610]; MYO18A (IntAct/BioGRID) [PMID 26496610]; MYO19 (IntAct/BioGRID) [PMID 26496610]; MYO1B (IntAct/BioGRID) [PMID 26496610]; MYO1C (IntAct/BioGRID) [PMID 26496610]; MYO1E (IntAct/BioGRID) [PMID 26496610]; MYO5A (IntAct/BioGRID) [PMID 26344197, 26496610]; MYO5B (IntAct/BioGRID) [PMID 26496610]; MYO5C (IntAct/BioGRID) [PMID 26344197, 26496610]; MYO6 (IntAct/BioGRID) [PMID 26496610]; MYPN (IntAct/BioGRID) [PMID 26496610]; N4BP3 (IntAct/BioGRID) [PMID 26496610]; NAA10 (BioGRID) [PMID 35831314]; NAA40 (BioGRID) [PMID 33916271]; NAP1L1 (IntAct/BioGRID) [PMID 26496610]; NAP1L4 (IntAct/BioGRID) [PMID 26496610]; NAPA (IntAct) [PMID 28877994]; NAPG (IntAct) [PMID 28877994]; NCKIPSD (IntAct/BioGRID) [PMID 26496610]; NEK2 (BioGRID) [PMID 29863498]; NEU2 (BioGRID) [PMID 33961781]; NEXN (IntAct/BioGRID) [PMID 26496610]; NINL (BioGRID) [PMID 26485645].
CAPZA2 interacts with NMRAL1 (BioGRID) [PMID 31796584]; NR2C2 (BioGRID) [PMID 30463901]; NUDCD1 (BioGRID) [PMID 35831314]; NUMA1 (BioGRID) [PMID 35831314]; NUMB (IntAct/BioGRID) [PMID 26496610]; NUPR1 (BioGRID) [PMID 32780723]; OBSL1 (BioGRID) [PMID 24711643]; OGDH (IntAct/BioGRID) [PMID 26496610]; ORC4 (IntAct/BioGRID) [PMID 26496610]; PACSIN3 (IntAct/BioGRID) [PMID 26496610]; PADI3 (BioGRID) [PMID 33961781]; PAFAH1B2 (IntAct) [PMID 20360068]; PALM2AKAP2 (IntAct/BioGRID) [PMID 26496610]; PAN2 (BioGRID) [PMID 23398456]; PARP1 (BioGRID) [PMID 35013556]; PAWR (BioGRID) [PMID 35831314]; PCDH7 (IntAct/BioGRID) [PMID 26496610]; PDE4B (BioGRID) [PMID 34039624]; PDHA1 (BioGRID) [PMID 35831314]; PDHB (BioGRID) [PMID 35831314]; PDLIM7 (IntAct/BioGRID) [PMID 26496610]; PFKM (IntAct/BioGRID) [PMID 26496610]; PHGDH (IntAct) [PMID 28877994]; PHLDB2 (IntAct/BioGRID) [PMID 26496610]; PICALM (IntAct/BioGRID) [PMID 26496610].
CAPZA2 interacts with PIK3C2A (IntAct/BioGRID) [PMID 26496610]; PKM (BioGRID) [PMID 22863883]; PKP1 (BioGRID) [PMID 33961781]; PKP4 (IntAct/BioGRID) [PMID 26496610]; PLCD1 (BioGRID) [PMID 33961781]; PLEC (IntAct/BioGRID) [PMID 26496610]; PLEKHA4 (BioGRID) [PMID 31091453]; PLEKHA7 (IntAct) [PMID 28877994]; PLEKHG3 (IntAct/BioGRID) [PMID 26496610, 32203420]; PLEKHG7 (BioGRID) [PMID 32203420]; PLEKHO1 (IntAct/BioGRID) [PMID 26186194, 28514442, 33961781]; PLEKHO2 (IntAct/BioGRID) [PMID 26186194, 28514442, 33961781]; PLK4 (BioGRID) [PMID 27872092]; PMEL (BioGRID) [PMID 33961781]; POC5 (IntAct) [PMID 35709258]; PPP1CA (IntAct/BioGRID) [PMID 26496610]; PPP1CB (IntAct/BioGRID) [PMID 26496610]; PPP1CC (BioGRID) [PMID 30344098]; PPP1R12A (IntAct/BioGRID) [PMID 26496610]; PPP1R18 (IntAct/BioGRID) [PMID 26496610]; PPP1R9A (IntAct/BioGRID) [PMID 26186194, 28514442, 33961781]; PPP1R9B (IntAct/BioGRID) [PMID 26496610]; PRC1 (BioGRID) [PMID 31586073]; PRKN (BioGRID) [PMID 35256949]; PRNP (BioGRID) [PMID 36543142].
CAPZA2 interacts with PSMB6 (BioGRID) [PMID 26344197]; PSMC5 (IntAct/BioGRID) [PMID 26496610]; PSMD4 (IntAct/BioGRID) [PMID 26496610]; PSMG1 (BioGRID) [PMID 22863883]; PTMA (BioGRID) [PMID 22863883]; PXN (BIND) [PMID 15163412]; RAB1A (IntAct/BioGRID) [PMID 26496610]; RACGAP1 (IntAct/BioGRID) [PMID 26496610]; RAD18 (BioGRID) [PMID 27377895]; RAF1 (BioGRID) [PMID 36244648]; RAI14 (IntAct/BioGRID) [PMID 26496610]; RAVER1 (BioGRID) [PMID 26186194]; RBBP6 (IntAct/BioGRID) [PMID 18230642, 18624398, 26496610]; RBM18 (BioGRID) [PMID 26186194]; RBM39 (BioGRID) [PMID 28302793]; RC3H2 (BioGRID) [PMID 30209976]; RCSD1 (IntAct/BioGRID) [PMID 28514442, 33961781]; RECQL4 (BioGRID) [PMID 29229926]; RIN3 (IntAct/BioGRID) [PMID 32552912]; RNF113A (BioGRID) [PMID 35819319]; RNF38 (BioGRID) [PMID 35568845]; RPA1 (BioGRID) [PMID 35831314]; RPA2 (BioGRID) [PMID 35831314]; RPA3 (BioGRID) [PMID 35831314]; RPGRIP1L (IntAct/BioGRID) [PMID 26638075].
CAPZA2 interacts with RPL18A (BioGRID) [PMID 22863883]; RPN1 (IntAct) [PMID 28877994]; RPRD1B (IntAct) [PMID 28877994]; RPS20 (BioGRID) [PMID 35831314]; RPSA (IntAct/HPRD) [PMID 16212417, 28877994]; RRBP1 (IntAct) [PMID 28877994]; RSPRY1 (IntAct) [PMID 28877994]; S100A3 (BioGRID) [PMID 33961781]; SAFB (IntAct) [PMID 28877994]; SDC4 (IntAct) [PMID 28877994]; SEC13 (IntAct) [PMID 28877994]; SEC16A (IntAct/BioGRID) [PMID 26496610]; SEC23A (IntAct/HPRD) [PMID 16212417, 28877994]; SEC23B (IntAct) [PMID 28877994]; SEC24C (IntAct) [PMID 28877994]; SEC61B (HPRD) [PMID 16212417]; SEH1L (IntAct) [PMID 28877994]; SELENBP1 (BioGRID) [PMID 33961781]; SEMA7A (IntAct) [PMID 28877994]; SEPHS1 (IntAct) [PMID 28877994]; SEPTIN2 (IntAct) [PMID 28877994]; SEPTIN7 (IntAct) [PMID 28877994]; SERPINH1 (IntAct) [PMID 28877994]; SET (IntAct) [PMID 28877994]; SETD1A (IntAct) [PMID 28877994].
CAPZA2 interacts with SF1 (IntAct) [PMID 28877994]; SFPQ (IntAct) [PMID 28877994]; SGF29 (IntAct) [PMID 28877994]; SGTA (IntAct/BioGRID) [PMID 22863883, 28877994]; SH3BGRL (IntAct/BioGRID) [PMID 31980649]; SH3BP1 (IntAct/BioGRID) [PMID 26186194, 28514442, 33961781]; SH3GL1 (IntAct) [PMID 28877994]; SH3KBP1 (IntAct/BioGRID) [PMID 26186194, 26496610, 28514442, 28877994, 31980649, 33961781]; SHKBP1 (IntAct) [PMID 28877994]; SIPA1 (IntAct/BioGRID) [PMID 26496610]; SIPA1L3 (IntAct/BioGRID) [PMID 26496610, 28877994]; SLBP (IntAct) [PMID 28877994]; SMC2 (IntAct/BioGRID) [PMID 26496610]; SMN1 (IntAct) [PMID 28877994]; SMN2 (IntAct) [PMID 28877994]; SMNDC1 (BioGRID) [PMID 35831314]; SMTN (IntAct) [PMID 28877994]; SNRNP70 (IntAct) [PMID 28877994]; SNW1 (IntAct) [PMID 28877994]; SNX27 (BioGRID) [PMID 34315543]; SNX9 (IntAct) [PMID 28877994]; SORBS1 (IntAct) [PMID 28877994]; SORBS2 (IntAct/BioGRID) [PMID 26496610, 28877994]; SPECC1 (IntAct/BioGRID) [PMID 26496610]; SPECC1L (IntAct/BioGRID) [PMID 26496610].
CAPZA2 interacts with SPINT1 (IntAct) [PMID 28877994]; SPTAN1 (IntAct/BioGRID) [PMID 26496610, 28877994]; SPTBN1 (IntAct/BioGRID) [PMID 26496610, 28877994]; SPTBN2 (IntAct/BioGRID) [PMID 26496610]; SQSTM1 (IntAct/BioGRID) [PMID 28877994, 30581152]; SRC (IntAct) [PMID 28877994]; SRRM2 (IntAct) [PMID 28877994]; SRRT (IntAct) [PMID 28877994]; SSH2 (IntAct/BioGRID) [PMID 26496610]; SSH3 (BioGRID) [PMID 35831314]; SSR1 (IntAct) [PMID 28877994]; STAMBPL1 (IntAct/BioGRID) [PMID 26496610]; STAP1 (BioGRID) [PMID 26186194, 33961781]; STK26 (BioGRID) [PMID 35271311]; STOML2 (IntAct) [PMID 28877994]; STON2 (IntAct/BioGRID) [PMID 26496610, 28877994]; STRAP (BioGRID) [PMID 22863883]; STYX (BioGRID) [PMID 27432908]; SVIL (IntAct/BioGRID) [PMID 26186194, 26496610, 28514442, 33961781]; SYNPO (IntAct/BioGRID) [PMID 26496610]; TAF1 (BIND) [PMID 12808131]; TANGO6 (IntAct/BioGRID) [PMID 26496610]; TGM2 (HPRD) [PMID 16212417]; TGM3 (BioGRID) [PMID 33961781]; TIMM13 (IntAct/BioGRID) [PMID 26496610].
CAPZA2 interacts with TMOD1 (IntAct/BioGRID) [PMID 26496610]; TMOD3 (IntAct/BioGRID) [PMID 26496610]; TNFAIP1 (IntAct/BioGRID) [PMID 26496610]; TNIP2 (BioGRID) [PMID 27609421]; TNKS1BP1 (IntAct/BioGRID) [PMID 26186194, 28514442, 33787085, 33961781]; TPM1 (IntAct/BioGRID) [PMID 26496610]; TPM2 (IntAct/BioGRID) [PMID 26496610]; TPM3 (IntAct/BioGRID) [PMID 26496610]; TPM4 (IntAct/BioGRID) [PMID 26496610]; TPRN (IntAct/BioGRID) [PMID 26496610]; TRIM25 (BioGRID) [PMID 29117863]; TRIM28 (BioGRID/HPRD) [PMID 16212417, 29955894]; TRIM29 (BioGRID) [PMID 33961781]; TRIM67 (BioGRID) [PMID 36215168]; TRIOBP (IntAct/BioGRID) [PMID 26496610]; TUBB6 (IntAct/BioGRID) [PMID 26496610]; TWF1 (IntAct/BioGRID) [PMID 26496610, 32707033]; TWF2 (IntAct/BioGRID) [PMID 17353931, 22863883]; UBA6 (BioGRID) [PMID 35831314]; UBC (IntAct) [PMID 20360068, 26496610]; UBE2O (BioGRID) [PMID 36273042]; UBE4B (BioGRID) [PMID 35831314]; UNC45A (IntAct/BioGRID) [PMID 26496610]; USP14 (BioGRID) [PMID 30425250]; VIRMA (BioGRID) [PMID 29507755].
CAPZA2 interacts with VMP1 (IntAct/BioGRID) [PMID 30833792]; VPS29 (BioGRID) [PMID 35271311]; VPS35 (BioGRID) [PMID 35271311]; VSIG8 (BioGRID) [PMID 33961781]; WASH3P (IntAct/BioGRID) [PMID 26186194, 28514442, 33961781]; WASH6P (IntAct/BioGRID) [PMID 26186194, 28514442, 33961781]; WASHC2A (IntAct/BioGRID) [PMID 26186194, 26496610, 28514442, 33961781]; WASHC2C (IntAct/BioGRID) [PMID 26186194, 28514442, 33961781]; WASHC3 (IntAct/BioGRID) [PMID 26186194, 28514442, 33961781]; WASHC4 (IntAct/BioGRID) [PMID 26186194, 28514442, 33961781]; WASHC5 (IntAct/BioGRID) [PMID 26186194, 26496610, 28514442, 33961781]; WDR1 (IntAct/BioGRID) [PMID 26496610]; WDR4 (IntAct) [PMID 35914814]; WDR76 (IntAct/BioGRID) [PMID 26496610]; WTAP (IntAct/BioGRID) [PMID 29507755]; WWP2 (BioGRID) [PMID 31048545]; ZBTB18 (IntAct) [PMID 35800763]; ZMPSTE24 (BioGRID) [PMID 33961781]; ZNF106 (IntAct/BioGRID) [PMID 26496610]; ZNF585A (BioGRID) [PMID 26496610]; ZRANB1 (BioGRID) [PMID 35944360].